Organism: Homo sapiens
Source: Harmonizome dataset PID Pathways
Set type: pathway
Association: protein-pathway associations from curated pathways
Measurement: association by literature curation

Genes (51):
- AKAP5 (A-kinase anchoring protein 5)
- BAD (BCL2 associated agonist of cell death)
- BCL2 (BCL2 apoptosis regulator)
- CABIN1 (calcineurin binding protein 1)
- CAMK4 (calcium/calmodulin dependent protein kinase IV)
- CASP3 (caspase 3)
- CHP1 (calcineurin like EF-hand protein 1)
- CREBBP (CREB binding lysine acetyltransferase)
- CSNK1A1 (casein kinase 1 alpha 1)
- CSNK2A1 (casein kinase 2 alpha 1)
- EP300 (EP300 lysine acetyltransferase)
- FKBP1A (FKBP prolyl isomerase 1A)
- FKBP8 (FKBP prolyl isomerase 8)
- GSK3B (glycogen synthase kinase 3 beta)
- KPNA2 (karyopherin subunit alpha 2)
- KPNB1 (karyopherin subunit beta 1)
- MAP3K1 (mitogen-activated protein kinase kinase kinase 1)
- MAP3K8 (mitogen-activated protein kinase kinase kinase 8)
- MAPK14 (mitogen-activated protein kinase 14)
- MAPK3 (mitogen-activated protein kinase 3)
- MAPK8 (mitogen-activated protein kinase 8)
- MAPK9 (mitogen-activated protein kinase 9)
- MEF2D (myocyte enhancer factor 2D)
- NFATC1 (nuclear factor of activated T cells 1)
- NFATC2 (nuclear factor of activated T cells 2)
- NFATC3 (nuclear factor of activated T cells 3)
- NR4A1 (nuclear receptor subfamily 4 group A member 1)
- NUP214 (nucleoporin 214)
- PIM1 (Pim-1 proto-oncogene, serine/threonine kinase)
- PPP3CA (protein phosphatase 3 catalytic subunit alpha)
- PPP3CB (protein phosphatase 3 catalytic subunit beta)
- PPP3R1 (protein phosphatase 3 regulatory subunit B, alpha)
- PRKACA (protein kinase cAMP-activated catalytic subunit alpha)
- PRKCA (protein kinase C alpha)
- PRKCD (protein kinase C delta)
- PRKCE (protein kinase C epsilon)
- PRKCG (protein kinase C gamma)
- PRKCH (protein kinase C eta)
- PRKCQ (protein kinase C theta)
- PRKCZ (protein kinase C zeta)
- RAN (RAN, member RAS oncogene family)
- RCAN1 (regulator of calcineurin 1)
- RCAN2 (regulator of calcineurin 2)
- SFN (stratifin)
- XPO1 (exportin 1)
- YWHAB (tyrosine 3-monooxygenase/tryptophan 5-monooxygenase activation protein beta)
- YWHAE (tyrosine 3-monooxygenase/tryptophan 5-monooxygenase activation protein epsilon)
- YWHAG (tyrosine 3-monooxygenase/tryptophan 5-monooxygenase activation protein gamma)
- YWHAH (tyrosine 3-monooxygenase/tryptophan 5-monooxygenase activation protein eta)
- YWHAQ (tyrosine 3-monooxygenase/tryptophan 5-monooxygenase activation protein theta)
- YWHAZ (tyrosine 3-monooxygenase/tryptophan 5-monooxygenase activation protein zeta)

Set: Role of Calcineurin-dependent NFAT signaling in lymphocytes
Link: http://public.ndexbio.org/#/network/61bdd46d-6195-11e5-8ac5-06603eb7f303
